# Primary hypomagnesemia with hypercalciuria and nephrocalcinosis without severe ocular involvement

Organism: Homo sapiens
Source: Orphanet rare diseases and associated genes

Familial primary hypomagnesemia with hypercalciuria and nephrocalcinosis without severe ocular involvement (FHHN) is a form of familial primary hypomagnesemia (FPH), characterized by recurrent urinary tract infections, nephrolithiasis, bilateral nephrocalcinosis, renal magnesium (Mg) wasting, hypercalciuria and kidney failure.

Associated genes (1):
- CLDN16 (claudin 16): disease-causing germline mutation(s) (loss of function), PMID:18816383 PMID:11518780 PMID:10878661

Identifier: ORPHA:31043
Parent terms: is a Primary hypomagnesemia with hypercalciuria and nephrocalcinosis
